elastic fiber assembly
Homo sapiens, Harmonizome dataset GO Biological Process Annotations 2015

Assembly of the extracellular matrix fibers that enables the matrix to recoil after transient stretching. (Gene Ontology, GO_0048251)

Link: http://amigo.geneontology.org/amigo/term/GO:0048251
Set type: biological process

Genes (7):
ATP7A FBLN5 LOX MFAP4 MYH11 THSD4 TNXB
